urea transmembrane transporter activity
Canis lupus familiaris, Gene Ontology annotations

Enables the transfer of urea from one side of a membrane to the other. Urea is the water soluble compound H2N-CO-NH2.

Identifier: GO:0015204
Parent terms: is a transmembrane transporter activity
Child terms with annotated genes: urea channel activity (2)
Aspect: molecular function
Evidence codes: IBA biological aspect of ancestor; IEA electronic annotation

Genes annotated directly (7):
- AQP10 (aquaporin 10): enables, IBA; IEA
- AQP3 (aquaporin 3): enables, IBA; IEA
- AQP7 (aquaporin 7): enables, IEA
- AQP9 (aquaporin 9): enables, IBA; IEA
- LOC119872581 (urea transporter 2): enables, IEA; IBA
- SLC14A1 (solute carrier family 14 member 1): enables, IEA; IBA
- SLC14A2 (solute carrier family 14 member 2): enables, IEA
